Compound: PD232853
Species: Homo sapiens
Database: Probes & Drugs

Targets (12):
- CASP1 (caspase 1): biochemical pActivity 5.4
- GLA (galactosidase alpha): biochemical pActivity 4.55
- KDM4E (lysine demethylase 4E): biochemical pActivity 4.55
- LEF: biochemical pActivity 5.0
- ALDH1A1 (aldehyde dehydrogenase 1 family member A1): biochemical pActivity 4.55
- HPGD (15-hydroxyprostaglandin dehydrogenase): biochemical pActivity 4.5
- LMNA (lamin A/C): biochemical pActivity 5.0
- CASP7 (caspase 7): biochemical pActivity 5.4
- GAA (alpha glucosidase): biochemical pActivity 4.55
- HSD17B10 (hydroxysteroid 17-beta dehydrogenase 10): biochemical pActivity 4.8
- IMPA1 (inositol monophosphatase 1): biochemical pActivity 4.5
- TSHR (thyroid stimulating hormone receptor): biochemical pActivity 4.6
